GO term: C-rich single-stranded DNA binding
Species: Rattus norvegicus
Database: Gene Ontology annotations
Description: Binding to C-rich, single-stranded DNA.
Identifier: GO:1990829
Synonyms: C-rich ssDNA binding
Parent terms: is a single-stranded DNA binding
Aspect: molecular function
Evidence codes: IDA direct assay; ISO sequence orthology

Genes annotated directly (3):
- Hnrnpk (heterogeneous nuclear ribonucleoprotein K): enables, IDA PMID:8127654
- Pcbp2 (poly(rC) binding protein 2): enables, ISO
- Pcbp3 (poly(rC) binding protein 3): enables, ISO
